Set: BOLL
Species: Homo sapiens
Database: Harmonizome dataset Pathway Commons Protein-Protein Interactions
Description: boule-like RNA-binding protein. This gene belongs to the DAZ gene family required for germ cell development. It encodes an RNA-binding protein which is more similar to Drosophila Boule than to human proteins encoded by genes DAZ (deleted in azoospermia) or DAZL (deleted in azoospermia-like). Loss of this gene function results in the absence of sperm in semen (azoospermia). Histological studies demonstrated that the primary defect is at the meiotic G2/M transition. Two alternatively spliced transcript variants encoding distinct isoforms have been found for this gene. [provided by RefSeq, Jul 2008] (NCBI Entrez Gene Database, 66037)
Link: http://www.ncbi.nlm.nih.gov/gene/66037
Set type: interacting protein
Association: protein-protein associations from low-throughput or high-throughput protein-protein interaction data
Measurement: association by data aggregation

Genes (2):
DAZ1, DAZ4
